Organism: Sus scrofa
Source: Gene Ontology annotations
Aspect: cellular component
Evidence codes: IBA biological aspect of ancestor; IEA electronic annotation

Genes annotated directly (3):
- DYNC2I1 (dynein 2 intermediate chain 1): is active in, IBA | located in, IEA
- CEP192 (centrosomal protein 192): is active in, IBA
- NIN (ninein): is active in, IBA | located in, IEA

Genes annotated directly: located in, IEA (13):
- BBS9 (Bardet-Biedl syndrome 9)
- CDK5RAP2 (CDK5 regulatory subunit associated protein 2)
- CEP152 (centrosomal protein 152)
- CEP85 (centrosomal protein 85)
- CEP85L (centrosomal protein 85 like)
- DYRK3 (dual specificity tyrosine phosphorylation regulated kinase 3)
- LCK (LCK proto-oncogene, Src family tyrosine kinase)
- NEDD1 (NEDD1 gamma-tubulin ring complex targeting factor)
- NEK1 (NIMA related kinase 1)
- PCM1
- TCP1 (t-complex 1)
- TNKS2 (tankyrase 2)
- TUBG2 (tubulin gamma 2)

GO term: pericentriolar material
A network of small fibers that surrounds the centrioles in cells; contains the microtubule nucleating activity of the centrosome.
Identifier: GO:0000242
Parent terms: is a cellular anatomical structure; part of centrosome
